Gene list: abnormality of the tongue
Species: Homo sapiens
Database: Harmonizome dataset GWASdb SNP-Phenotype Associations
Description: Any abnormality of the tongue. (Human Phenotype Ontology, HP_0000157)
Link: http://jjwanglab.org/gwasdb/gwasdb2/gwasdb2/go_trait/HP:0000157
Set type: phenotype
Association: gene-phenotype associations by manual GWAS curation
Measurement: genetic association by data aggregation from genome-wide association and other genetic association studies

Genes (263):
TAS2R38, PRH1-PRR4, CLEC5A, AGK, DENND11, RUNDC1, CEP15, TCP11L1, VAT1, CAV2, PIK3C2G, MAP2, PBX1, DEGS2, ZHX3, EVA1A, GRM4, TSHR, GRM5, NOL4, PRKAG2, PLCG1, MTSS1, GFRA1, TENM2,
MUC4, EVL, PPM1H, ANXA6, SPACA3, RUNX3, PIK3R5, CDK13, TAS2R19, RFX1, DIRC3, LRRK2, ITPRID1, NDST4, BRCA1, ITGA8, WDR11, HIPK3, SIGLEC1, SUGCT, COLEC12, TANC2, IGF2R, RASGRP3, MAPRE2,
PLPPR5, GABRB2, WDR33, LINGO2, CPNE4, LINC03122, ZNF366, RRP1, LARP4B, CRACD, NBR2, RASGEF1C, KIAA1549, DAB1, SEZ6L, NBR1, MUC20, H4C8, KATNBL1, NUGGC, SNX8, RYR1, ZFHX3, TBXAS1, SSBP3,
AGPAT3, CDYL2, CSTF3, SCHIP1, ZNF618, EPHB2, KCNA5, TNIP3, CREB5, ATP2B2, MTX2, SPATS2L, PDGFD, PLXDC2, TOP1, MATR3, AUTS2, MRPL13, NAALADL2, AP4S1, PRUNE2, ERBB4, LINC00518, CEP128, NOX4,
XYLT1, SPNS3, KSR2, NPAS3, KIF26B, ABTB2, ADAM33, HPSE2, DAAM2, CD36, KCNMA1, CCDC150, LOC400794, LRRC32, MTA1, LSM4, IKBKE, TNFRSF8, NEGR1, NRG3, CCDC172, PAK5, MCF2L2, PTPRT, TMEM123,
COL25A1, MGAM, MAST4, PCSK5, PPP2R5E, SOX5, BARX1, RPS6KA2, SMOC1, SMG6, NALCN, FFAR4, AVEN, ROS1, ZNF638, ALPK2, CABIN1, SGCG, PDE6C, DHX32, RORA, NALF1, IFI35, CTNND2, C10orf105,
FANK1, WDR1, RPL27, TLL2, GALNT18, TTC7A, DGKB, BCL2, CAMK1D, FLJ45831, SPOP, LHCGR, GLIS3, LOC643542, TRABD, SMAD3, RBMS1, SRR, PDE4B, SLC36A1, DDX39B, ASTN2, MDGA2, ANKRD55, C14orf132,
F2RL2, SLC22A1, SIM2, ATP10B, DTD1, ZDHHC21, CRIM1, LMBR1, RND2, GAREM1, LRP1B, SLIT3, MGMT, MTMR3, BDKRB1, KCNMB2, ITPR2, DOCK8, TBC1D26, GRID1, SWAP70, CHMP4C, STK32C, LRRC8D, PTPRG,
CHAMP1, MEIS2, KIRREL3, CNTN4, CSMD1, ARHGEF5, PRPSAP2, ARID5B, TRAF3IP2, HSPA13, ITFG1, HYDIN, LOC100507391, BTN2A1, HEG1, WNT9A, AHNAK, ZNF530, PARL, PHACTR2, BCAT1, ZCCHC17, SLC7A7, ADGRB2, SEC23B,
SGIP1, ADCY10, SRGAP3, EML6, SHANK3, PIGW, SLC15A1, CDKN2B-AS1, MTPAP, TIAM1, ZNF385D, SYNPR, RBFOX1, MYOM2, EFCAB6, CTNNA2, LATS2, RAB3C, GUCY1A1, MARCHF1, ABCA9, ADORA1, ATP6V0A4, ATP6V1G2-DDX39B, LOC100505478,
GABRG3, TTC39B, HLA-DQA1, LSAMP, KCNB2, FAM169BP, DEPDC7, SCLT1, MAGI2, DISC1, CYP4F2, SPMIP7, BMP6
